GO Biological Process Annotations 2023
Organism: Homo sapiens
Source: Harmonizome
curated annotations of genes with biological processes

isoleucine transmembrane transport: SLC6A20
regulation of sarcomere organization: AKAP13, BMP10, CAV3, EDN1, MYLK3, PROX1
  Any process that modulates the rate, frequency or extent myofibril assembly by organization of muscle actomyosin into sarcomeres. The sarcomere is the repeating unit of a myofibril in a muscle cell, composed of an array of overlapping thick and thin filaments between two adjacent Z discs. (Gene Ontology, GO_0060297)
positive regulation of pro-T cell differentiation: ZBTB1
  Any process that activates or increases the frequency, rate or extent of pro-T cell differentiation. (Gene Ontology, GO_2000176)
response to hydrogen sulfide: KDR
regulation of piRNA transcription: MYBL1
regulation of succinate dehydrogenase activity: FTMT, FXN
negative regulation of positive chemotaxis: ANGPT2
  Any process that stops, prevents, or reduces the frequency, rate or extent of the directed movement of a motile cell or organism towards a higher concentration in a concentration gradient of a specific chemical. (Gene Ontology, GO_0050928)
regulation of mitotic spindle elongation: NUMA1
regulation of rRNA catabolic process: DDX49
positive regulation of pro-B cell differentiation: NUDT21
negative regulation of CD40 signaling pathway: SLAMF1, TNFAIP3
  Any process that stops, prevents or reduces the frequency, rate or extent of signaling via the CD40 signaling pathway. (Gene Ontology, GO_2000349)
protein localization to heterochromatin: PPHLN1, TASOR
snRNA (adenine-N6)-methylation: METTL16, METTL4
response to capsazepine: TRPV1
positive regulation of oxygen metabolic process: LIPT2, MT3
  Any process that activates or increases the frequency, rate or extent of oxygen metabolic process. (Gene Ontology, GO_2000376)
negative regulation of protein homodimerization activity: ITGA4
  Any process that decreases the frequency, rate or extent of protein homodimerization, interacting selectively with an identical protein to form a homodimer. (Gene Ontology, GO_0090074)
regulation of hydrogen sulfide biosynthetic process: PSG1
regulation of lysosomal membrane permeability: LAPTM4B, LAPTM5
  Any process that modulates the frequency, rate or extent of the passage or uptake of molecules by the lysosomal membrane. (Gene Ontology, GO_0097213)
positive regulation of proteoglycan biosynthetic process: CTNNB1, PXYLP1, SLC2A10, TCF7L2
  Any process that activates or increases the frequency, rate or extent of the chemical reactions and pathways resulting in the formation of proteoglycans, any glycoprotein in which the carbohydrate units are glycosaminoglycans. (Gene Ontology, GO_1902730)
uroporphyrinogen III metabolic process: UROS
  The chemical reactions and pathways involving uroporphyrinogen III, a precursor for synthesis of vitamin B12, chlorophyll, and heme in organisms that produce these compounds. (Gene Ontology, GO_0046502)
adhesion of symbiont to host: HSPD1, ICAM1, NECTIN2, SCARB1
  The attachment of a symbiont to its host via adhesion molecules, general stickiness etc., either directly or indirectly. The host is defined as the larger of the organisms involved in a symbiotic interaction. (Gene Ontology, GO_0044406)
regulation of CD4 production: ACOT8
mitochondrial pyruvate transmembrane transport: MPC1, MPC1L, MPC2
  The directed movement of pyruvate, 2-oxopropanoate, into, out of or within a mitochondrion. (Gene Ontology, GO_0006850)
DNA ligation involved in DNA recombination: LIG4
  The re-formation of a broken phosphodiester bond in the DNA backbone, carried out by DNA ligase, that contributes to DNA recombination. (Gene Ontology, GO_0051102)
protein localization to spindle microtubule: HNRNPU, MAPRE1
regulation of lymphangiogenesis: FOXC1, VASH1
  Any process that modulates the frequency, rate or extent of lymphangiogenesis. (Gene Ontology, GO_1901490)
regulation of metanephric ureteric bud development: BASP1, WT1
  Any process that modulates the frequency, rate or extent of metanephric ureteric bud development. (Gene Ontology, GO_2001074)
neuron-glial cell signaling: ADRA1B, ADRA1D, GABBR1, GABBR2
regulation of actin phosphorylation: TWF1
  Any process that modulates the frequency, rate or extent of the transfer of one or more phosphate groups to an actin molecule. (Gene Ontology, GO_0043538)
serine phosphorylation of STAT protein: GPI
  The process of introducing a phosphate group to a serine residue of a STAT (Signal Transducer and Activator of Transcription) protein. (Gene Ontology, GO_0042501)
